Organism: Mus musculus
Source: miEAA, miRPathDB GO Biological process mature

microRNAs (6):
mmu-miR-142a-5p, mmu-miR-151-5p, mmu-miR-1936, mmu-miR-3074-2-3p, mmu-miR-5110, mmu-miR-697

microRNA set: cellular response to oxidative stress
